Organism: Homo sapiens
Source: Human Phenotype Ontology gene annotations

Genes with this phenotype in their diseases (24):
- ANTXR1 (ANTXR cell adhesion molecule 1): GAPO syndrome (OMIM:230740, 2/2)
- ATP6V1E1 (ATPase H+ transporting V1 subunit E1): autosomal recessive cutis laxa type 2C (OMIM:617402, 1/2)
- CANT1 (calcium activated nucleotidase 1): Desbuquois dysplasia 1 (OMIM:251450, 5/7)
- DDR2 (discoidin domain receptor tyrosine kinase 2): spondyloepimetaphyseal dysplasia-short limb-abnormal calcification syndrome (OMIM:271665, 17/20)
- DMXL2 (Dmx like 2): developmental and epileptic encephalopathy, 81 (OMIM:618663, 4/6)
- EBP (EBP cholestenol delta-isomerase): X-linked chondrodysplasia punctata 2 (OMIM:302960)
- EXOSC2 (exosome component 2): retinitis pigmentosa-hearing loss-premature aging-short stature-facial dysmorphism syndrome (OMIM:617763, 1/3)
- FBXL4 (F-box and leucine rich repeat protein 4): mitochondrial DNA depletion syndrome 13 (OMIM:615471)
- FOXC1 (forkhead box C1): Axenfeld-Rieger syndrome type 3 (OMIM:602482)
- HSPG2 (heparan sulfate proteoglycan 2): Schwartz-Jampel syndrome type 1 (OMIM:255800, 1/3)
- IGF1 (insulin like growth factor 1): Growth delay due to insulin-like growth factor type 1 deficiency (ORPHA:73272, occasional)
- IL2RA (interleukin 2 receptor subunit alpha): immunodeficiency due to CD25 deficiency (OMIM:606367, 1/1)
- JAG1 (jagged canonical Notch ligand 1): Alagille syndrome due to a JAG1 point mutation (OMIM:118450, 1/1)
- KDF1 (keratinocyte differentiation factor 1): ectodermal dysplasia 12, hypohidrotic/hair/tooth/nail type (OMIM:617337, 1/1)
- NFKBIA (NFKB inhibitor alpha): ectodermal dysplasia and immunodeficiency 2 (OMIM:612132)
- NIPBL (NIPBL cohesin loading factor): Cornelia de Lange syndrome 1 (OMIM:122470, 4/5)
- PEPD (peptidase D): prolidase deficiency (OMIM:170100)
- POU1F1 (POU class 1 homeobox 1): pituitary hormone deficiency, combined, 1 (OMIM:613038, 1/1)
- RECQL4 (RecQ like helicase 4): Baller-Gerold syndrome (OMIM:218600, 1/6)
- SHANK3 (SH3 and multiple ankyrin repeat domains 3): Phelan-McDermid syndrome (OMIM:606232)
- SLC37A4 (solute carrier family 37 member 4): congenital disorder of glycosylation, type IIw (OMIM:619525, 1/1)
- SOST (sclerostin): craniodiaphyseal dysplasia, autosomal dominant (OMIM:122860, 1/1)
- STAT5B (signal transducer and activator of transcription 5B): growth hormone insensitivity with immune dysregulation 1, autosomal recessive (OMIM:245590, 1/1)
- ZEB2 (zinc finger E-box binding homeobox 2): Mowat-Wilson syndrome due to a ZEB2 point mutation (ORPHA:261552, very rare)

Phenotype: Concave nasal ridge
Nasal ridge curving posteriorly to an imaginary line that connects the nasal root and tip.
Identifier: HP:0011120
Synonyms: Boxer's nasal deformity; Boxer's nose deformity; Concave dorsum of nose; Concave nasal dorsum; Saddle nose; Saddle shaped nasal dorsum
Parent terms: is a Abnormal nasal dorsum morphology
